# GOBP_NEGATIVE_REGULATION_OF_AUTOPHAGOSOME_ASSEMBLY

Organism: Homo sapiens
Source: MSigDB 2026.2.Hs, GO biological process

negative regulation of autophagosome assembly

Members (11):
- NUPR1 (nuclear protein 1, transcriptional regulator)
- PINK1 (PTEN induced kinase 1)
- SEC22B (SEC22 homolog B, vesicle trafficking protein)
- MTM1 (myotubularin 1)
- FEZ1 (fasciculation and elongation protein zeta 1)
- PHF23 (PHD finger protein 23)
- LRRK2 (leucine rich repeat kinase 2)
- FEZ2 (fasciculation and elongation protein zeta 2)
- TMEM39A (transmembrane protein 39A)
- SMCR8 (SMCR8-C9orf72 complex subunit)
- SCFD1 (sec1 family domain containing 1)

Exact source: GO:1902902
